Gene list: Trihexosylceramide (d18:1/25:0)
Species: Homo sapiens
Database: Harmonizome dataset HMDB Metabolites of Enzymes
Link: http://www.hmdb.ca/metabolites/HMDB04887
Set type: metabolite
Association: protein-metabolite associations by manual literature curation
Measurement: association by literature curation

Genes (62):
PIGB, PIGH, PIGT, PIGS, SMPD3, PIGG, GBA1, CERS5, GBA2, ACER1, GLA, NPC2, SMPD1, PIGW, KLRB1, PIGV, ACER2, B3GALT5, GPAA1, PIGP, A4GALT, SMPD4, PIGN, PIGM, PIGX,
PIGO, UGCG, ABCA7, HEXB, ASAH2, PIGZ, SMPD2, PIGA, CD1C, PIGF, PIGL, GM2A, PIGK, CD1D, CERT1, B3GNT5, CD1B, B3GALNT1, CPTP, PIGC, GBGT1, PLEKHA8, PIGQ, CD1E, PIGY,
ASAH1, GLTP, LBP, HEXA, CERS1, CD1A, PIGU, PLEKHA8P1, ENPP7, ASAH2B, GLTPD2, GALC
